Organism: Homo sapiens
Source: miEAA, NPInter mature

microRNAs (16):
- hsa-miR-3144-3p
- hsa-miR-4289
- hsa-miR-519e-3p
- hsa-miR-3116
- hsa-miR-1825
- hsa-miR-345-5p
- hsa-miR-33b-3p
- hsa-miR-1976
- hsa-miR-143-3p
- hsa-miR-558
- hsa-miR-767-3p
- hsa-miR-515-3p
- hsa-miR-550a-5p
- hsa-miR-586
- hsa-miR-328-3p
- hsa-miR-1278

microRNA set: DNHD1
